Organism: Homo sapiens
Source: ChEA3 tissue library, colon
Content: genes co-expressed with the factor in samples of this tissue

Co-expressed genes (300):
FEM1A, TAF8, ZNF639, ZNF620, ZBTB8A, ZNF490, CA5A, ZNF554, RP11-586D19.1, TRIM72, ZNF766, DNTTIP2, ZNF556, XPNPEP3, GEMIN6, ZNF70, IRGQ, TMEM145, NOL9, TSPAN10, AGO3, CCDC150, ZNF431, ZNF7, ZNF584,
DFFA, SVOP, IFT81, GNB5, ZNF283, CRX, DDX19A, AC110926.4, LRRC57, WDR31, MED17, ZNF426, RP11-153I24.5, RP11-536C10.3, SCAI, ZNF347, TRIM73, ZNF665, USP49, MLANA, RP4-701O16.5, AC025335.1, LYRM4, KCNJ6, CYP3A43,
GRAMD4P3, GPALPP1, ZNF713, DHODH, SKA1, RP11-570L14.1, RNFT2, LRRC37A9P, ZNF8, HELB, SLC60A2, IFT22, TMEM120B, HHLA1, CDHR4, P2RX5-TAX1BP3, FAM153CP, RPS6KA5, IGHVII-30-43, E2F3P2, MOCS3, SPACA9, RP11-331G2.6, ZNF793, SAG,
SBF2, ZNF765, TMEM192, FUT8, C5AR2, ZNF674, RP11-124D2.7, ELMOD1, CTD-2521M24.4, ICA1L, SEPTIN7P2, RP11-307A17.2, SLC35E3, ZNF788P, IMPG2, ZBTB8B, AC156455.2, LCA5L, AC073065.3, AC005176.2, ZNF383, DNAL1, ZNF850, USP33, CFAP97D1,
SLC27A5, ZNF483, PCDHGA6, CA5B, ZNF714, NME7, ZNF557, ADAMTSL3, DNAAF1, ZNF544, ASTN2, TMEM212, ZNF506, STK3, NRDE2, PRXL2C, EXOSC6, TYRO3, ANKRD62, ZCCHC8, HOGA1, MCPH1, RP11-47I22.4, RPP14, ZBTB25,
MTO1, HNRNPA1P40, KCNG4, PACRGL, ABRAXAS1, C15orf40, MAB21L3, SLC9A7, CHAF1B, RNF115, PRSS27, ANKLE2, TMEM45A, CSPG4P12, RAD51D, GMEB1, GOLGA6L22, GRK4, HAP1, DDX25, KPNA5, KIAA1328, AC004813.1, TRUB2, TMEM182,
CIMIP5, SLC25A30, ATXN3, NEDD4, MYLK3, PDE12, FBXL2, ZNF26, RP11-10O17.1, CFAP74, PGM5P2, ZNF670-ZNF695, LA16C-431H6.6, CEACAM22P, ZNF66, KIAA2012, MIR9-1HG, NPFFR1, YIPF4, TRAPPC2, ASB3, CFAP54, IZUMO2, SLC36A2, GVQW1,
DDHD2, WDPCP, MRPS17P1, RP11-231P20.2, PGBD4, ARSG, LYRM7, CDH15, NPHP1, GABPB2, PABIR3, ARIH2OS, FLG2, RIMS2, MMS22L, ZNF382, TBC1D32, RPGRIP1L, DLEU1, SPMIP5, GOLGA8R, ZNF19, CEP76, CCDC125, ZNF16,
PTGR2, WTIP, CNKSR3, METTL21A, LRCH3, AL136097.1, ACTR3B, ZNF527, TRIM41, RPLP0P2, SCD5, SIM2, KCTD19, FBXO22, RIPPLY3, AC109486.1, AL354828.1, FBXO27, FRRS1L, TCTN2, RNF222, MORC4, SFT2D2, ZNF616, AC111200.2,
PSMD9, ODF2L, RP11-646I6.3, ZNF669, ZNF430, SOD2, KCNB1, AF111168.1, CTC-281F24.3, SLC26A8, BLOC1S6, RILPL2, ZNF726, CCDC90B, TTC7B, HDIP1, ATP8B3, FAM227A, LRRC49, NANOG, SYT5, PCDH11Y, CCNB3P1, SHISA9, LIN28A,
MPV17L, STAC2, ZNF445, GNAI3, ARL10, CFAP92, FAM221A, GFOD2, ZNF843, ATP6V0A2, FAM228B, CCDC157, STXBP4, HNRNPA1P54, NKAP, ZNF519, PNPT1, HMGB1P39, ESCO2, AP1M1, STK33, AS3MT, AL023806.1, RPAIN, RP11-208P4.1,
FCF1, HFE, C2orf81, FUT1, TYW5, EIF4E, C12orf76, RP11-111M22.2, RP11-566K19.12, ZNF567, MYT1L, AC019109.1, QTRT2, ZNF791, KLF2P4, FBXO48, FBXW10, INTS6, KB-1980E6.2, RILPL1, CTC-539A10.7, BCO2, ZNF385C, DIRAS2, GSTO2

Transcription factor: ZNF543 (zinc finger protein 543)
